lipid transport
Schizosaccharomyces pombe, Gene Ontology annotations

The directed movement of lipids into, out of or within a cell, or between cells, by means of some agent such as a transporter or pore. Lipids are compounds soluble in an organic solvent but not, or sparingly, in an aqueous solvent.

Identifier: GO:0006869
Parent terms: is a transport; part of lipid localization
Child terms with annotated genes: phospholipid transport (32); sterol transport (10); intracellular lipid transport (10); lipid translocation (15); ceramide transport (6); glycolipid transport (2); intermembrane lipid transfer (30)
Aspect: biological process
Evidence codes: IBA biological aspect of ancestor; IEA electronic annotation

Genes annotated directly (2):
- tcb1 (tricalbin, C2 domain protein (phospholipid binding) ER-plasma membrane tethering protein Tcb1): involved in, IEA
- ltc2 (BAR and PH domain-containing protein): involved in, IBA

Further genes annotated to more specific terms (47):
dnf1, osh6, mdm10, ups2, svf1, tcb3, SPOM_SPAC4F10.16C, hem25, svf2, csr101, pob1, mdm12, tco1, ist2, pdr16, ivn1, SPOM_SPAPB1A10.07C, ltc1, nvj2, csr102, mdm35, osh42, arv1, neo1, pls1,
ppk14, mdm34, csr103, osh3, mmm1, ppk22, emr1, SPOM_SPBC887.12, rft1, atg9, osh2, osh41, mug89, spo20, oss1, ups1, atg2, rga10, npc2, dnf2, vps1301, vps1302
